# PD120581

Organism: Homo sapiens
Source: Probes & Drugs

Targets (10):
- ALDH1A1 (aldehyde dehydrogenase 1 family member A1): biochemical pActivity 6.0
- CYP1A2 (cytochrome P450 family 1 subfamily A member 2): biochemical pActivity 6.6
- CYP2C19 (cytochrome P450 family 2 subfamily C member 19): biochemical pActivity 5.4
- CYP2C9 (cytochrome P450 family 2 subfamily C member 9): biochemical pActivity 4.7
- CYP2D6 (cytochrome P450 family 2 subfamily D member 6 (gene/pseudogene)): biochemical pActivity 4.85
- FTL (ferritin light chain): biochemical pActivity 4.65
- GPR55 (G protein-coupled receptor 55): biochemical pActivity 5.35
- HPGD (15-hydroxyprostaglandin dehydrogenase): biochemical pActivity 4.9
- HTT (huntingtin): biochemical pActivity 4.55
- RORC (RAR related orphan receptor C): biochemical pActivity 4.8
